Organism: Homo sapiens
Source: ChEA3 tissue library, retina
Content: genes co-expressed with the factor in samples of this tissue

Co-expressed genes (300):
PPP4R3A, TMX1, ALKBH1, PRPF39, RCOR1, PAPOLA, VCPKMT, ZNF770, RBM25, PRPF40A, HNRNPC, RAD23B, IREB2, GTF2A1, MARK3, TIPRL, EXOC5, ZBTB1, NCBP2, CDC23, SFXN1, CTDSPL2, POLR2B, PCID2, STRADB,
MYEF2, DNAAF2, IPO7, UBE2J1, CBX3, SRP9, RNF138, LMAN1, TCERG1, ZNF146, CCAR1, WDR75, GPN1, NUDT21, UBE2K, TRIT1, MAP4K5, EIF3J, MTMR6, HNRNPK, DHX15, SYNCRIP, SLC39A9, SINHCAF, SRSF1,
PPP4R2, PPP2R5C, ZRANB2, ZBTB26, HDAC2, SIRT1, TDG, FAN1, CBX1, PDS5A, GTF3C4, PRPF38B, RBM8A, SOS2, MEX3B, THOC1, LRRC40, SET, ERI2, DDX5, BRMS1L, UBE2D1, TIAL1, UBA2, DCAF12,
TMEM260, SUPT20H, NUDT5, OBI1, WDR26, AASDHPPT, MIB1, TCF12, TRAK2, MEX3C, NOL11, SLC25A36, TDP1, SRSF3, U2SURP, GOPC, SOCS6, PSMC6, NOP58, AFG2B, SCYL2, SRSF11, KPNA1, PRP4K, NOL8,
SRSF10, TARDBP, HNRNPR, ANKRD49, SMARCA5, MBTD1, CCNJ, ZNF354A, ZNF664, RP11-89K11.1, AADAT, TSLIG3B, RP11-228M15.1, KDM1A, NUFIP1, MFN1, CCDC112, SRSF2, CDKN2AIP, ZC3H11A, GPR135, CHUK, IPO5, TCAF1, CNOT6,
YAE1, SUMO2, RIOK2, NT5C3A, E2F6, CCP110, GABPB1, MOB4, BTF3L4, ZNF286A, RBPJ, TFAM, TMEM181, TP53BP1, ZSCAN29, PTGES3, EXOSC9, EIF4G2, PAXBP1, PPP2R3C, DICER1, CCDC82, C11orf58, RCN2, CWC27,
EIF4A2, FAR1, DDX46, TBC1D23, SMC5, TEX30, ATG12, CASP3, ST20, ACYP1, SRSF5, SKIC3, DHX9, H3-3A, POLG2, SUMO1, BCLAF1, C10orf88, LBR, SH3GLB1, KCTD3, AP1AR, ODR4, ASB7, TRMT13,
RBM26, GOLGA8A, PDCD7, ZNF260, AP4E1, ARGLU1, CH17-258A22.4, MICU2, CCNT2, CDC16, ARL5B, SMARCE1, RP11-115N12.1, DCTN4, MIS12, MTF2, RBMX, MED4, GOLGA6L9, SCARB2, HMGB1, COG3, ZNF251, RPL7, CRABP2,
TSN, RAD17, SMARCAD1, CCT6A2P, CCDC50, TRA2A, XRCC5, KHDRBS1, DDX39B, BIVM, RFXAP, PCNX4, BAZ1A, PIBF1, TMX3, SSB, PNRC2, VXN, HNRNPD, RALA, HNRNPA3, SPTSSA, RBBP6, RP9, HSPA14,
TAF1D, HSP90AA1, SPTLC2, METTL17, CIBAR1, EXOC1, SNAPC3, CNOT9, CGGBP1, THUMPD2, UBE2V2, MRPS31, UBE2Q2P2, RPL6, RPAP3, PPP2R5E, ABCE1, RIOK3, RP11-835E18.4, PTPN21, KLHL23, RB1CC1, ING3, TNKS2, SNW1,
CETN3, SRSF7, SMAD4, EXOSC8, FNBP4, MEIS2, UHRF2, RPL21P3, ARPP19, ERH, GOLM1, ACIN1, SUPT16H, METTL4, DYNC1I2, SRP72, INSM1, YME1L1, SIKE1, SMN2, RP11-488L18.4, PPWD1, PAQR3, TMA16, GOLGA6L4,
KHNYN, SMC3, ZFP1, SRSF6, MARCHF5, FUBP1, ANKRD10, HAUS1, USPL1, DORIP1, CAPRIN1, FBXW2, MCMBP, FKBP3, YWHAG, SCML2, RC3H2, NPIPA7, GOLGA5, ZNF550, ABCB10, POLE3, TFAMP1, INTS14, AQR

Transcription factor: YY1 (YY1 transcription factor)
